# vascular associated smooth muscle cell differentiation

Organism: Mus musculus
Source: Gene Ontology annotations
Aspect: biological process
Evidence codes: IEA electronic annotation; IGI genetic interaction; IMP mutant phenotype; ISO sequence orthology; ISS sequence or structural similarity

The process in which a relatively unspecialized cell acquires specialized features of a vascular smooth muscle cell.

Genes annotated directly (7):
- Aplnr (apelin receptor): involved in, IMP PMID:23603510
- C3 (complement component 3): acts upstream of or within, IGI with Cfd (has input Cfd; has input Cfh) PMID:28057640; IGI with Cfh (has input Cfd; has input Cfh) PMID:28057640
- Cfd (complement factor D): acts upstream of or within, IGI with C3 (has input C3; has input Cfh) PMID:28057640; IGI with Cfh (has input C3; has input Cfh) PMID:28057640
- Cfh (complement component factor h): acts upstream of or within, IGI with Cfd (has input Cfd; has input C3) PMID:28057640; IGI with C3 (has input Cfd; has input C3) PMID:28057640; IMP PMID:28057640
- Myocd (myocardin): involved in, IGI with RNAcentral:URS0000527F89_10090 PMID:19578358; IEA
- Pitx2 (paired-like homeodomain transcription factor 2): acts upstream of or within, IMP (occurs in embryo) PMID:18458156
- Qki (quaking, KH domain containing RNA binding): involved in, ISS; IEA; ISO

Further genes annotated to more specific terms (25):
Adm, Comp, Ctnnb1, Ednra, Efemp2, Eng, Gata6, Hes1, Hey2, Mesp1, Mir143, Mir145a, Notch1, Pbrm1, Pdgfb, Pdgfrb, Prok2, Ramp2, Sgcb, Smad6, Smarca2, Smarca4, Srf, Vangl2, Vegfa

Identifier: GO:0035886
Synonyms: vascular smooth muscle cell differentiation; VSMC differentiation
Parent terms: is a smooth muscle cell differentiation; part of vasculature development
Child terms with annotated genes: aortic smooth muscle cell differentiation (2); cardiac vascular smooth muscle cell differentiation (16); vascular associated smooth muscle cell development (13)
